Gene set: positive regulation of erbb signaling pathway
Species: Homo sapiens
Database: Harmonizome dataset GO Biological Process Annotations 2015
Description: Any process that activates or increases the frequency, rate or extent of ERBB signaling pathway. (Gene Ontology, GO_1901186)
Link: http://amigo.geneontology.org/amigo/term/GO:1901186
Set type: biological process

Genes (23):
ADAM17, ADORA1, ADRA2A, ADRA2B, ADRA2C, AFAP1L2, AGT, EGF, EPGN, EREG, FASLG, FBXW7, GPER1, HAP1, MMP9, NEURL1, NUP62, PDE6G, PDE6H, PLAUR, RBPJ, SOS1, TGFA
